Organism: Caenorhabditis elegans
Source: Gene Ontology annotations
Aspect: biological process
Evidence codes: IDA direct assay

Genes annotated directly (1):
- gob-1 (Trehalose-phosphatase): involved in, IDA PMID:24992307

Further genes annotated to more specific terms (25):
- bus-6 (Phosphatidylinositol-4,5-bisphosphate 4-phosphatase)
- ocrl-1 (Rho-GAP domain-containing protein)
- plpr-1 (Phosphatidic acid phosphatase type 2/haloperoxidase domain-containing protein)
- plpp-1.2 (Phosphatidic acid phosphatase type 2/haloperoxidase domain-containing protein;Phospholipid phosphatase homolog 1.2 homolog)
- sacm-1L (Phosphatidylinositol-3-phosphatase SAC1)
- figo-1 (SAC domain-containing protein)
- fem-2 (Protein phosphatase fem-2)
- sac-2 (Inositol phosphatase domain-containing protein;SAC domain-containing protein)
- ipp-5 (inositol-polyphosphate 5-phosphatase;putative type I inositol 1,4,5-trisphosphate 5-phosphatase)
- unc-26 (Synaptojanin)
- mtm-9 (Myotubularin-related protein 9)
- plpp-1.1 (Phosphatidic acid phosphatase type 2/haloperoxidase domain-containing protein)
- gpap-1 (Putative inositol monophosphatase 3)
- ttx-7 (Inositol monophosphatase ttx-7)
- inpp-5K (Inositol polyphosphate 5-phosphatase)
- mtm-6 (Phosphatidylinositol-3,5-bisphosphate 3-phosphatase MTMR6;phosphatidylinositol-3,5-bisphosphate 3-phosphatase)
- cel-1 (mRNA guanylyltransferase)
- mtm-3 (Phosphatidylinositol-3,5-bisphosphate 3-phosphatase MTMR3)
- inpp-1 (Inositol polyphosphate-related phosphatase domain-containing protein)
- dep-1 (Receptor-type tyrosine-protein phosphatase dep-1)
- pipp-4P (Phosphatidylinositol-4,5-bisphosphate 4-phosphatase)
- bpnt-1 (3'(2'),5'-bisphosphate nucleotidase 1)
- plpp-1.3 (Phosphatidic acid phosphatase type 2/haloperoxidase domain-containing protein)
- mtm-1 (Phosphatidylinositol-3,5-bisphosphate 3-phosphatase mtm-1)
- T13C5.6 (Phosphatidic acid phosphatase type 2/haloperoxidase domain-containing protein)

GO term: dephosphorylation
The process of removing one or more phosphoric (ester or anhydride) residues from a molecule.
Identifier: GO:0016311
Parent terms: is a phosphate-containing compound metabolic process
Child terms with annotated genes: protein dephosphorylation (2); phospholipid dephosphorylation (22); polynucleotide 5' dephosphorylation (1)
